# NONHSAG006783

Organism: Homo sapiens
Source: miEAA, NPInter mature

microRNAs (3):
hsa-miR-532-3p, hsa-miR-501-3p, hsa-miR-502-5p
